# CDX2 19796622 ChIP-Seq MESCs Mouse

Organism: Mus musculus
Source: Enrichr library ChEA 2022
Set type: target genes near binding peaks of a transcription factor in ChIP experiments
Resource: https://maayanlab.cloud/chea3/

Genes (252):
A2m, Abca4, Abca5, Abcc5, Adamts3, Adcy8, Adipoq, Agbl2, Akap6, Akap9, Ankrd44, App, Aqp9, Arhgap18, Asxl3, Atp8a1, Atxn1, B3gat2, B4galnt2, Bcl6, Bhmt, Bmper, Btn1a1, C1ql3, C2,
Cacna2d1, Cadm1, Camk1, Camkk2, Capn1, Cartpt, Cbln4, Cda, Cdh2, Cep70, Cib2, Cldn7, Clic4, Clmn, Cmtm8, Cnrip1, Cobll1, Col25a1, Crem, Cst9, Csta1, Ctdsp2, Cul3, Daam1, Dag1,
Dct, Ddhd1, Dennd1a, Dmrt3, Dnmbp, Dok4, Edn1, Ednra, Efcab5, Elac1, Elf5, Elovl4, Epx, Erc2, Erg, Ern1, Errfi1, Esr1, Esrrg, Esx1, Etv2, F11r, Fabp3, Fabp5, Fbn2,
Fbxo32, Fgf2, Foxq1, Gata6, Gcnt2, Glipr2, Gpr137b, Grid2, Grik3, Gsx2, Gulp1, Heatr6, Helz, Hexa, Hoxa10, Hoxa3, Hoxa5, Hoxa7, Hoxa9, Hoxb7, Hoxb8, Hoxc4, Hoxc6, Hoxc8, Hoxc9,
Hoxd4, Hpgd, Hspb8, Htt, Ifngr2, Igf2, Igf2bp3, Il10rb, Insl6, Itga11, Itgav, Itgb3, Jak1, Jak2, Jam3, Kcnd2, Kctd6, Krt20, Krt8, Lama2, Lmo4, Lrrc15, Lrrc4b, Maff, Magi3,
Man1c1, Mark1, Mast2, Mbnl3, Mgam, Mllt3, Mnx1, Mpv17l, Mrpl23, Msx1, Msx2, Mtm1, Muc20, Myh10, Myl6, Myo1d, Nat1, Nav3, Ncf2, Nedd9, Neu1, Nin, Nt5dc3, Ociad2, Olfm1,
Osbpl8, Oxct1, P4ha1, Pam, Pan3, Papss2, Pbx3, Pcp4, Pde4dip, Pdzrn3, Peg10, Peli2, Pgam2, Phactr2, Phox2b, Pik3cb, Pip4k2a, Pla2g12b, Pla2g7, Pld1, Prom1, Psd3, Ptpn9, Ptprb, Pmp22,
Rab22a, Rbl1, Rcn2, Reep3, Rassf4, Rmnd5a, Rnf103, Rnf152, Rnf39, Rtn1, Satb1, Scara3, Sccpdh, Scml4, Scrn1, Sdc2, Sgcb, Sgce, Sgpp1, Sh2d4a, Sh3bgr, Siah2, Slc16a10, Slc25a20, Slc30a4,
Slc44a1, Slc8a1, Slk, Smarca2, Smpdl3a, Smyd3, Snx1, Snx7, Sobp, Sorbs1, Sox6, Sparcl1, Speg, Sptlc2, St3gal3, St8sia6, Stk33, Synj1, Synpr, Syvn1, Taar2, Tcf12, Tes, Thbs1, Thbs4,
Tmem117, Tmprss2, Tnnt3, Tpbg, Tph2, Treml4, Trio, Trpm6, Tspan18, Tulp4, Ube2h, Usp47, Vav3, Vcl, Vdac3, Vps26a, Wdfy4, Wipf1, Wnt5a, Xpr1, Ypel5, Zbtb10, Zbtb44, Zdhhc2, Zfand5,
Znrf4, Zw10

Study: PMID:19796622
